Organism: Rattus norvegicus
Source: miEAA, miRWalk Pathways mature

microRNAs (4):
rno-miR-132-3p, rno-miR-181a-5p, rno-miR-290, rno-miR-494-3p

microRNA set: WP1281 Hypothetical Network for Drug Addiction
